Organism: Arabidopsis thaliana
Source: Gene Ontology annotations
Aspect: biological process
Evidence codes: IBA biological aspect of ancestor; IDA direct assay; IEA electronic annotation; TAS traceable author statement

Genes annotated directly (5):
- OXA1 (inner membrane OXA1-like protein): acts upstream of or within, TAS PMID:10636840
- TIM17-2 (translocase inner membrane subunit 17-2): acts upstream of or within, IDA PMID:15722347
- OXA1L (inner membrane protein OXA1-like protein): acts upstream of or within, TAS PMID:10636840
- AT3G07910 (reactive oxygen species modulator-like protein): involved in, IBA
- TIM10 (Tim10/DDP family zinc finger protein): involved in, IBA

Genes annotated directly: involved in, IEA; IBA (4):
AT1G18320, AT3G25120, ATOEP16-4, MEE67

Genes annotated directly: involved in, IEA (6):
AT3G49560, AT4G26670, AT5G24650, AT5G55510, OEP16-3, TIM13

GO term: protein insertion into mitochondrial inner membrane
The processes mediating the insertion of proteins into the mitochondrial inner membrane. Mitochondrial inner membrane proteins can get inserted from the cytosol, by crossing the outer membrane and being guided by an inner membrane translocase complex into their final destination in the inner membrane. Some proteins present in the intermembrane space can get inserted into the inner mitochondrial membrane. Finally, some proteins are inserted into the inner membrane from the matrix side of the membrane.
Identifier: GO:0045039
Synonyms: mitochondrial inner membrane protein import; protein import into mitochondrial inner membrane; protein transport into mitochondrial inner membrane
Parent terms: is a inner mitochondrial membrane organization; is a mitochondrial protein import pathway
